Factor: CEBPA (CCAAT enhancer binding protein alpha)
Organism: Homo sapiens
Source: GTRD 20.06 (part 7 of 9)
Method: at least one ChIP-seq meta-cluster of the factor in the promoter, -1000 to +100 bp from the transcription start site

Bound genes, continued:
SLAMF7, ENSG00000261496, SLC25A20, LMCD1, SKOR1, VCL, ENSG00000261471, TUT4, LACTB, ENSG00000237453, PHOSPHO1, LOC124902108, H4C3, IQCC, LOC122455340, ENSG00000234193, DUSP18, ZDHHC11B, AC010201.1, ZNF618, COG3, ZNHIT6, HDAC2, KCTD3, RN7SL535P,
AK3P3, C1RL, LOC101927798, ESAM, CD109-AS1, OR5M10, AC073133.2, AC011445.2, ENSG00000272374, SLC38A7, AC021146.12, LINC02029, SHLD2, SGCE, EFCAB5, NOCT, GALNT7, CFAP157, HEXIM1, CTSC, ENSG00000226212, CYP27A1, AP001189.5, NF1, B3GNT9,
RPSAP72, DPP4, MIR3154, CFAP36, VLDLR, IRX3, AC007014.2, ENSG00000259363, PYGL, CBLN3, AGXT, SPRYD3, ASCC1, PRR11, ZNF892, AC005920.4, ENSG00000214826, AC004069.1, ZBTB16, ESF1, LINC02676, UPRT, MSH6, ZKSCAN8, CTSA,
CLSTN3, LOC124900409, ZNF774, TMOD3, LINC02614, PREX2, ARHGEF11, THRSP, ARHGEF10, FMNL3, SUOX, LOC124902337, IRF2-DT, LOC780529, GPAM, ENSG00000272647, TXNRD2, ENSG00000231468, PMS2P7, CSPG4BP, UPF1, AC087164.1, LOC105375924, ENSG00000236908, GXYLT1P5,
ST6GALNAC2, AL512652.1, ENSG00000270591, TIMM9, RNA5SP277, MSRB2, AC139149.1, CD300LD, RGR, DUSP10, MAEL, C15orf62, DPH6-DT, RCBTB1, LINC01907, RPP21, PHACTR3, FIS1, CTTN, AL162632.3, MIR223HG, DUX4, RNA5SP492, LOC124906209, TUBA3GP,
AKAP19, ST3GAL6, RNF212B, AC118755.2, KIAA1614, PLA2G4D, PIM3, RNA5SP350, BCL2A1, ENSG00000283511, CCDC42, RYR2, NDUFA3, SHC1, F13A1, NRK, ARRB2, C19orf44, GPR68, ENSG00000254497, SMAD4, SCGB2A1, ZNF284, LINC01917, ACY1,
GNL3, IRGQ, USP41P, RABGGTB, DCLRE1A, ENSG00000237951, AL807752.3, FBXO7, AC132872.3, ENSG00000243440, CCL8, FASTK, MYO5C, RPL6P25, LMLN, TMPRSS3, ELMO3, ENSG00000276609, KCTD4, CPN2, COBLL1, SNRPA, SNORD72, RPL23AP92, ENSG00000232504,
CARHSP1, RNU6-55P, SAMD12, GLTC1, AKAP8L, DDRGK1, GCLM, MTMR10, ST6GALNAC6, NLK, AC133065.1, ENSG00000260526, RMRP, ENSG00000275359, COX6CP7, H2BC3, TMEM167B, SMIM10L2A, TLE1-DT, C4BPB, CASP2, ZNF614, RAET1G, ENSG00000266473, LOC101928924,
MIR124-1HG, CSAG4, TMEM150A, SLC25A46, SARAF, NABP2, AC096736.1, ROBO1, ENSG00000231079, ZCCHC8, ENSG00000264187, INTS12, RNA5-8SP2, CPT2, ENSG00000165121, HMCN2, ZNF773, PHACTR2-AS1, ENSG00000279048, PRR4, GABRE, ENSG00000133961, AC010883.1, ENSG00000236643, PPA2,
CSAD, AC084398.2, ENSG00000279299, TIMCC, AC136443.3, ZNF185, RELL1, LINC02475, LINC02654, KAT14, PSTK, ENSG00000257820, DIABLO, RAB42, BCDIN3D-AS1, ENSG00000269460, AL360181.1, RNASE6, ENSG00000255968, F3, GREM2, LINC00676, PSMC1, VASN, AP4E1,
SUPT3H, LOC100128548, FPR1, NLGN2, AC024575.1, CSGALNACT1, ZRSR2, ENSG00000229692, CPED1, AMMECR1, CHMP2A, CCDC66, APIP, PDLIM1, UBC, PKN2-AS1, WASHC3, PSMD7, DHRS12, ENSG00000230866, ENSG00000270427, TREML1, ENSG00000260572, AL390866.1, ENSG00000173366,
GNMT, EXT1, ABLIM2, LMNB1-DT, CCDC15, ACTR10, RNU7-174P, MTFP1, ASS1, LINC01820, TMEM114, ENSG00000163602, RNA5SP155, MICALL1, UMAD1, HAUS7, TRAF3, ABCA2, TMEM25, TBX18, NOXRED1, INTS1, AL451069.2, ENSG00000132204, EXOC5,
ENSG00000249372, ENSG00000251309, TRUB1, ENSG00000189002, ENSG00000238013, SCIRT, NDUFS1, ATP2B3, MTHFR, PITPNC1, SLC45A3, FEZF1-AS1, ENSG00000230478, AL590068.1, MRPS18C, KIF4B, LAMC1, ZNF267, OVOL1, GSDME, LRFN4, TRIM6-TRIM34, AL138885.2, ZNF672, IL10,
MEIOC, DYNC2I1, MAPK1IP1L, RPS10P26, ZC3H11D, THEM6, ARHGEF17-AS1, FAM89A, NUDT4, ZMAT1, TMEM192, LOC124900555, ATP13A1, S100A9, CHST1, DHX33, DTNBP1, PENK, LOC124900256, PHRF1, LARP7P4, COL13A1, C10orf71, LINC00261, APTR,
MYSM1, RN7SL346P, ANXA13, ENSG00000271232, CCT6P2, TEN1, DDX19B, AC015802.3, DTX4, RPL36, MAN1B1-DT, SLC31A1, ZSCAN32, ENSG00000224680, MAP7D1, EIF4EBP2, POLK, SMG8, SLC33A2, ENSG00000235058, TTC24, ZNF282, RBMS2, DHRS4, LINC01619,
EPHA5, TTI1, ZNF747, LOC105378305, FAHD1, ENSG00000253840, COX18, ZNF394, FBLN2, MGME1, NFRKB, RGSL1, ENSG00000267750, LOC105377730, MASP1, MEN1, LOC105379350, TIGD3, CDKL1, SC5D, SRCAP, MRPS31P5, ENSG00000283342, LINC01283, FKBP15,
AC005920.1, CCR4, SPOUT1, NPPA-AS1, GPI, PRPF19, PAXBP1-AS1, LOC124900419, PARVG, ZNF488, ENSG00000270729, AC008764.5, AL158832.1, LINC01831, UCP2, LOC100422188, AC068672.1, NUDT14, NT5DC4, GPX8, ENSG00000279138, SLC2A1-DT, ENSG00000261457, COLQ, EIF4E2,
TTC34, PXN-AS1, EXO5, IFTAP, MIR4477A, TLR4, RIMS2, AC007375.3, PLXND1, AC007823.1, RNU6-883P, ENSG00000232174, ACTN4, RNU6-464P, COG5, ENSG00000188365, AC092941.2, ATAD3C, ZNF793-AS1, CYB561D2, CAPN7, DEFB130C, ENSG00000252408, LHX4, ZNF646,
ZNF862, AC073218.1, KCNF1, CDK5RAP1, PTMA, GPC6, TLCD4-RWDD3, XYLT2, AC008440.3, ABTB2, CDC37L1-DT, KCTD11, AC008641.1, AL450468.2, AC008403.3, GAD1, ADGRA3P1, GTF3C3, CNTN1, CLUH, ENSG00000233070, MARCHF10-AS1, KRR1, ENSG00000258608, RNU6-944P,
AL355001.2, AC241644.1, MIR99AHG, SLC38A1, ARNT2-DT, LY6G5B, APOBEC3G, AC008738.1, FBXO45, ZNF143-AS1, SF3A3, TMX4, ENSG00000236068, ENSG00000281039, PRDX5, MIDEAS-AS1, AP000769.2, NSMCE1-DT, CD93, ENSG00000229747, AK6, EMX1, ENSG00000224647, PABPC1, AL136115.1,
TOMM20, CMTM7, ZRANB3, TMEM126A, EFR3B, TTC7B, SNHG3, PSMF1, C3orf49, SPAG9, MIR7155, AP001267.1, ENSG00000230290, ZNF174, FN1, CRIM1-DT, PARPBP, ADAMTS9, ZNRF1, UCKL1, PRM2, LINC00974, ENSG00000236375, UBE2U, NBEAL2,
WWC2-AS1, PRSS48, IRX5, AKR7A2, CES1, COPZ1, ENSG00000279359, ENSG00000242244, ASB15-AS1, NEMP1, LYPD5, HEYL, SNHG8, ANKRD10, AL161645.1, AC137579.1, ARHGDIB, UBE2B, DCUN1D1, CNGB1, DGUOK, GPT, ARL17A, KCNJ5-AS1, SERPINA4,
MUC12, NREPP2, ENSG00000229303, ADARB1, RETNLB, NCLN, AC079866.2, PROSER3, TIMM22, MANF, MAD1L1, EEF1A1P34, ENSG00000253698, MTCL2, PCGF1, CFAP144P1, AL139288.1, ENSG00000263293, EFNA1, MTMR4, PCYT1B, MYO19, HNRNPUL2-BSCL2, KRT18P60, AP001267.4,
ENSG00000278862, LOC730668, GBP5, AC005280.1, CREB5, B4GALT4, KBTBD11-AS1, GMPPB, CRADD, MIR6718, ENSG00000255155, FAM86FP, HSPD1, GNAS, GPA33, SLC2A11, SERPING1, DDX43, PPP1R9B, DUSP2, TIMM50, VPS28, MTERF1, SLC24A5, FAM204A,
AC006974.1, HOXC9, ENSG00000232314, TMEM11, KAZALD1, SIRT5, LOC105370103, ENSG00000236848, MPPED2, ENSG00000272162, ENSG00000238221, MAP2K6, CDC45, DNAAF11, OSCP1, ETFRF1, ABCA11P, TMEM53, ENSG00000230124, OR6K6, SLC25A23, PIPOX, ENSG00000258677, AP000254.2, PMS2P4,
SCOC, SEPTIN7-DT, ENSG00000279320, PNRC1, ANP32AP1, MROH1, PGRMC1, ENSG00000280214, LRP10, AC004232.1, ENSG00000166848, MEIS3, ENSG00000234509, SOX2-OT, RNU1-22P, LINC00467, AC092652.2, SCRT1, PPIA, IL6R, CSGALNACT2-DT, BRAF, ENSG00000254699, ENSG00000280649, FFAR4,
KDM4C, AC004825.2, RBIS, SLC9A6, SLC4A5, ASPHD1, ARHGEF7, ENSG00000230313, SLC12A5-AS1, LOC100288416, ZNF654, ENSG00000251182, DVL2, BLZF1, RNU4-49P, FAM47E, EXTL2, UFD1-AS1, KLHL41, RN7SL39P, MOB3C, AL133243.2, PPM1A, PSD3, SNORD65C,
DNAAF3, AC068205.1, CNPY3, TACC1, PGP, ZMYM1, AXDND1, RBPMS-AS1, CFAP418-AS1, TMEM94, INKA2-AS1, ENSG00000229152, APOBEC3H, PPWD1, ID1, FLOT1, RNA5SP108, RN7SKP9, KIAA1217, RPLP2P4, CCT6B, MYEOV, HINFP, ENSG00000250156, FASTKD4,
SLC35G1, ENSG00000213297, SIPA1L1, NCOR1, NQO1, VPS51, DAP3, ENSG00000235790, ENSG00000215156, ZDHHC8BP, SLC16A10, ENSG00000256349, SKIC3, ENSG00000213018, ENSG00000228111, MRRF, HCST, DEFB122, CLEC4D, TMEM191A, CAPZA1, LINC00158, MTND3P6, GATAD2A, ENSG00000279691,
CUEDC1, ERVFRD-1, MIR6089, PIP4P1, ENSG00000277397, IQGAP3, SOCS3, JTB-DT, PAIP2, ARNT2, MRPL20-AS1, IL16, SCD, HMGB3P22, OR1F2P, TMEM243, ENPP4, C2orf15, ENSG00000235042, UPP1, ENSG00000214759, ENSG00000259661, PAFAH1B1, AC025262.1, LINC01068,
KRT36, PTCH2, NCKAP5L, ENSG00000223457, MSMO1, NTNG1, TMEM217, LKAAEAR1, LITATS1, LAMA5, ENSG00000279001, MOCS2-DT, KDM6B, POLR3F, AC139718.2, AGAP11, IDH1-AS1, DOK1, AL157378.1, DDX11-AS1, IGFL4, MYO1D, ENSG00000266149, AC100793.2, RNU7-19P,
NUP50, NDST3, ZNF670-ZNF695, STEAP3, SFSWAP, POU2F3, CT62, RAB28P3, MIR5695, EIF6, ZGPAT, SEC61A1, OAZ3, PRORSD1P, FMO6P, RPL39, INTS6L-AS1, ENSG00000261863, POP5, EHHADH-AS1, POC1A, DEPDC4, DSCAM-AS1, AL078645.1, ZNF25-DT,
PMS2, MIR194-2HG, RPSAP31, BTC, SRPK3, IL12RB1, RN7SL600P, PCMT1, AC104365.3, ATP5PO, LCNL1, ENSG00000269038, SQOR, KEAP1, ENSG00000224614, PIERCE1, UBE2W, MMP28, FAM185A, SLC34A1, RNU6-118P, MRPL32, NLGN1, DLX1, GRPEL1,
CLDN14, DCDC2, LOC100131041, ZNF443, GEMIN6, ENSG00000233576, ITGB5, ACTB, DIAPH2-AS1, SLC25A33, ENSG00000227509, LINC01484, SLAMF1, RAB4B, ADORA2A, AL592295.4, SPART-AS1, SNX33, AC005632.3, AL034397.2, ENSG00000259066, UBL7, DPY19L2, AC074050.2, ABCC8,
BMERB1, EPCIP-AS1, DNM1P46, SPECC1L-ADORA2A, PEX26, RSPH1, ENSG00000279601, AC027045.2, CCDC47, ITGA2B, CYGB, OPRM1, THUMPD1, IL40, HELZ, KLHL38, RHOB, LRP3, RNF126P1, LINC02613, ZFHX2, ZNF90, AIMP1, SLC25A22, AC132217.1,
YARS1, HOXA6, OXSM, RPL31P64, PYDC2, EBP, PSORS1C2, CPA3, ENSG00000228265, CADM3, RF02164, SLC6A12-AS1, ZNF717, CDC73, BDH2, ZSCAN26, RNA5SP334, ACP5, NKIRAS2, EXD1, AL355075.3, OBSL1, XPNPEP2, ENSG00000259827, TMEM47,
WRNIP1, EIF3EP1, ANXA9, SPACA9, RRM1, AC011747.2, MYOZ3, TEKTIP1, TNFRSF9, AC092542.1, ACE2, KRT19, RFX3, REV3L, NMD3, CXXC5, SEMA6A-AS1, SMAGP, DERA, AC008608.2, ENSG00000227543, PPM1L, RPL24, USP9X, GPN2,
SPRYD4, ENSG00000231345, HSP90AB1, SMIM20, FRK, PLEKHA8, LPAR5, CD22, ACER3, RNU6-1317P, RPS2P36, MIR523, ENSG00000242770, MCUR1, LOC105374308, PTGR1, ENSG00000280017, ENSG00000248227, IPO11, MCUR1-AS1, ENSG00000280068, ENSG00000063587, ENSG00000276490, SSU72, PBLD,
RN7SL520P, CDK6, IL36B, FAM171A2, TUSC1, AL157831.2, PLXNB1, H2AC13, ENSG00000229119, AC092944.1, ENSG00000236807, AC078814.1, ENSG00000239944, MRPL1, PTPN6, ENSG00000238225, DTYMK, IGSF11, EPHA4, RNA5SP307, DUSP28, TRBV6-6, MINDY2, CCN5, ENSG00000244086,
CPNE7, SHFL, SIGMAR1, ANLN, XIRP2, ZFP36L2, OPA3, ABCA9-AS1, STX18, RPS17P7, TAX1BP1-AS1, AK7, AL110115.2, ARL2, AKAP1-DT, CYBC1, FAM225A, GPR62, AC012181.1, RHOBTB2, MIR6088, PPM1B, C1D, ENSG00000237379, ZNF335,
C7orf78, MAGEH1, CDCA8, LINC00385, RND2, ALDH4A1, ATP6AP1, DZIP1, WDR1, AC005972.3, ATG7, CILP, SYNGR4, FZD4, MISP3, HNRNPUL1, AC016405.2, EIF3KP3, PRDM6, CRYBA2, TLE3, MTCO2P4, PGPEP1L, RN7SKP117, LRIG2-DT,
UST, VSNL1, ENSG00000254454, AC109347.2, RN7SL228P, DNAJC10, CD302, ENSG00000252550, ENSG00000279334, KBTBD6, H2BC11, TBX3, RCC1, TTC13, MFSD6, CHKB-CPT1B, DYRK4, ZNF75A, AC091180.3, HHEX, LINC01914, MIR5707, NACA4P, CDH8-AS1, WDR12,
LYG2, HNRNPDL, LOC124902827, ALKBH4, RPL17P41, ENSG00000225138, ENSG00000277542, AL022328.3, NUTM2A-AS1, ASXL1, AC021549.1, ENSG00000226314, RIPOR3, KLHL24, ANKRD20A11P, LINC02236, OLFM3, ENSG00000250622, TSPO, SCN1B, SLCO4A1, GSTA1, RAC2, JADE2, MTX1,
PPIP5K2, TPCN2, TMEM244, AL023693.1, TASL, UBE2I, ASCC2, ENSG00000234017, MRAP, CCR5, C4BPA, TNS3, NIP7, FANCL, MPP7, AC064853.1, POLR2H, PDAP1, CANT1, LRRD1, AP001189.3, DCUN1D2, AC073539.3, AL161756.1, PACRGL,
GCNT1, ENSG00000268061, LINC01999, TIGAR, ARHGEF26-AS1, CAPRIN1, BIN2, SUGT1P3, AC131159.1, ENSG00000248996, UBE2G2, ENSG00000281635, TNRC6B, SLA, ENSG00000254054, RNU6-708P, BOLA3-DT, SPNS2, SPN, DNTTIP2, AGAP6, EIF3K, THBS3-AS1, ENSG00000280188, ENSG00000262001,
EXOC3, CDC42EP3, MMP15, ENSG00000260342, FSTL3, SCAND3-AS1, AL157888.1, TMEM222, ATF7, LINC01089, LINC02762, FIGNL1, IFT22, PRSS16, LINC00869, LINC00941, ENSG00000266907, LINC01258, AC012150.1, YIPF3, MIR4771-2, AC073314.1, ENSG00000253421, TRMT1, IRS2,
SYNE2, ENSG00000254223, RNF13, ENSG00000198211, CCDC174, AC022001.2, RNU6-107P, RND1, ENSG00000277967, CYB5B, LOC107986208, DYNC2I2, UBE2E1, SKA1, ASS1P3, ACCS, CCDC136, KRTAP7-1, MIR618, ENSG00000260685, CHRM3-AS2, PGLS-DT, MGAT2, RPS24, NUTM2B-AS1,
ENSG00000276528, MIR579, BPIFC, GOLIM4, MARS1, ENSG00000254190, MED14, ARHGAP28, LAMA1, ADAMTS1, H2AZP7, ZNF251, IGFL2, ENSG00000267751, BTF3P6, IL6R-AS1, RPS26P27, LOC124900431, EOMES, NAA38, ANKMY1, TERF1, PTPRB, MIR6821, TMCO1,
BRD9, RNU1-93P, ENSG00000282864, CHILL1, PILRB, PPP4C, ENSG00000214973, GVQW3, GEN1, ENSG00000237027, TTF2, ANXA8, SLBP, PPP3CA, MIR548C, TBX6, RN7SL296P, TRAPPC1, ALOX5AP, LINC00857, ENSG00000224968, DOT1L, SEMA5B, GBP1, IFITM3,
UPF2, PDCL3, PLA2G15, VXN, NFAT5, RNF114, AL161785.2, ENSG00000227036, LINC02371, LOC100506869, SRSF11, CENPO, AC013356.3, RPL7AP65, TMEM213, KLLN, HPF1, MANSC4, TSFM, DIP2C-AS1, LOC124900428, PGM2L1, LINC02747, PLEKHF2, USP21,
RNA5SP243, ENSG00000175779, RN7SL473P, PSMB5, UFC1, BLOC1S6, KIF27, ENSG00000180071, MRPS9-AS2, ENSG00000259164, CPD, VCPIP1, SNORA17B, MIR4530, ENSG00000273596, TYW2, ZBTB38, ENSG00000279708, ENSG00000233583, ENSG00000267656, AP000821.1, POLR3K, PTPN11, PCBP1, CD33,
LINC02009, TATDN2, KRT17, POMGNT2, NPM1P23, GTSE1, DDB2, PREPL, RNU6-122P, EXOC6, SPTLC1, ENSG00000254262, CAMTA1, AC064807.4, COMMD4, ARID3A, RAB30, CREB1, SAXO4, ENSG00000241627, FAM111A, WIPI1, RPL31P22, FYB2, LOC105379224,
ZNF616, AC090044.1, ENSG00000272400, DAP-DT, RPP30, LINC03009, ENSG00000271362, RPS6KB1, NDFIP2, LINC02458, INHBE, LOC105377329, RBM5, RBM3, TMEM161B-DT, CALML4, TAF9B, RNU7-12P, REXO4, BCL2L12, BTRC, ENSG00000280186, UBOX5, MOSPD3, ENSG00000251186,
RPL13AP2, PCYT2, FIRRE, BATF, AC011491.2, ENSG00000279257, NBR1, AC134775.1, C1orf141, AC233728.1, TNFRSF1A, AL121820.2, LCORL, KCNK17, RNU6-135P, SPI1, MIR4716, ENSG00000231154, SLC25A45, ENSG00000282501, RBCK1, RNF146, C4orf51, PCSK4, RNA5SP507,
CMC2, APP, TRPC2, AC093677.2, HLTF, MYOM3, TRPM8, AL121672.1, AC048383.1, CLCC1, ENSG00000264943, HJV, RNF167, PLEKHA7, RASD1, AHI1-DT, PCDH18, PSMA3, MRPS21P5, CDRT4, ENSG00000223508, LNX1-AS1, NEK8, MICALL2, MRAP2,
FAM111A-DT, AC092567.1, NR2C1, SNX29P2, FGF13, RNU1-2, AL731566.3, ENSG00000238018, DCAF12, AGA, TTC22, ENSG00000271380, ZNF567, HSFY3P, TULP2, ZDHHC12, CCSAP, ENSG00000226577, ATXN3, SDK2, MRPL3, KLHL11, ARL8A, ENSG00000236200, IFT38,
AL161785.3, ENSG00000255338, MYO15B, IL7, AC026347.1, ENSG00000257839, DORIP1, SRM, LSM2, JMJD1C, AHNAK, INPP4A, STAM, ATXN7L3B, XK, AC004691.1, ENSG00000278953, LINC00479, LINC01584, BAMBI, MFSD8, PABPC1L, MCTS2, ENSG00000256681, SP100,
AC004067.1, CCT8, ENSG00000280187, CUL2, CWC27, ENSG00000225928, GRK5, ULBP1, SLC7A7, LOC101928565, BTBD1, ENSG00000169084, AC019257.2, SEMA6A, LILRA1, IL3, ENSG00000250349, ZNF549, KLHDC7B-DT, ZDHHC21, TUSC2, RRP8, RN7SL499P, TANGO6, ENSG00000228323,
PAN3, RHBDF2, SCO2, HMGN1P15, ENSG00000270714, HAS3, TYRP1, AFF1, RPL13AP21, LINC01970, PIGW, ENSG00000233639, CEP104, TP53BP1, MIR7111, ABHD13, CHD1, GMPR2, CDO1, ENSG00000215765, DNAAF1, AL020994.3, LINC00471, LINC01697, TMEM198,
KRTAP5-11, NDUFAF5, GINS3, ENSG00000257119, RNU6-1273P, SNRPD3, CABP1, EBPL, INTS6-AS1, OVOL1-AS1, ENSG00000267519, LINC02550, PTEN, ATL3, REXO5, ENSG00000279777, RPL13, ENDOD1, DUSP12, ENSG00000186369, LTB4R, PLCZ1, UQCC5, ACSM3, NCBP3,
MT-TK, HARS1, NETO1, ELK1, LINC02777, LDLR, P2RX5-TAX1BP3, EEF1AKMT2, ZNF674-AS1, ARHGEF39, LINC01007, AC091212.1, ENSG00000278708, RNU6-1084P, TRIM38, IREB2, TRPM4, VNN1, CHCHD6, PTAR1, IFI27L1, ENSG00000215878, NOS3, CASK, EIF4ENIF1,
ENSG00000278876, SMUG1, SEC24A, DDX11L2, OTUB2, BCL2L14, ENSG00000264538, RNU1-24P, TNFRSF13C, FXYD6, ZC2HC1C, ENSG00000279576, SEPTIN10, ENSG00000261227, TSN, LDHB, SCAF1, GDA, SNAPIN, ABCD1, FAM241A, RPL31P7, CFAP52, ENSG00000263013, PKD1P6,
TREX1, ENSG00000223774, ENSG00000255933, ENSG00000251636, HGSNAT, NUP93-DT, ZNF775-AS1, FRYL, SUN1, SEPTIN9-DT, AL160290.1, NTRK1, ENSG00000258999, PCDH10, ENSG00000280161, ZBED8L, GAMT, UNC50, EDARADD, COCH, RPLP0P3, CENPW, MOK, RTF2, AL158151.3,
MRPL19, ENSG00000223478, ADAM33, TMEM109-DT, AMZ2P1, KLHL36, TRGJP1, PCGF2, CLASRP, AC019209.1, ENSG00000248503, TOB1, VAT1L, TRAPPC13, ENSG00000251482, AC016745.2, SCG2, ENSG00000231392, TOGARAM1, RNF103-CHMP3, ENSG00000216775, FSAF1, FOXA3, PC, DOCK7,
AF124730.1, CLIC3, ZC3H10, LOC642474, ENSG00000255921, ENSG00000236580, ENSG00000164616, AC010973.1, TMEM208, HDAC1, PMS1, ENSG00000249844, FBLN5, ASB6, CCDC32, ENSG00000258539, Z93930.2, ARHGEF2-AS2, POFUT3, PHTF1, ENSG00000241907, ZNF83, AC008655.1, RRP9, MT-TH,
STPG1, ZNF358, SNX15, IGFL3, OGDHL, DMAC2L, AL731577.2, AC079305.1, AC007881.2, TOP1, XDH, ADAMTS4, RPS12, FCAR, HEY2-AS1, ENSG00000233836, ZSWIM7, AC099508.1, ENSG00000227540, HPX, EPC2, SMYD3-AS1, EZH1, ENSG00000263063, ENSG00000247735,
STMN3, DNAJC16, AL109614.1, C10orf88, TMEM50B, LNCROPM, GSE1, TTC23, CNIH4, RUMY1, ENSG00000258325, ARMC1, AP000786.1, NEDD9, ENSG00000279180, DCTN5, PIK3R4, ENSG00000240063, AC091588.2, FAS, HEMK2, CAPS2, TNKS2, CRTAM, ENTPD1-AS1,
MIR7975, ENSG00000282527, ENO2, AC091062.1, SLC9D1, AL135902.2, ENSG00000217801, NDE1, RN7SL705P, OGFOD3, UTP25, AC116348.3, TBC1D12, FAM110A, ABI3, AC026803.2, DLG5, AC009930.1, RSL1D1, TRBV8-1, ENSG00000280220, LAMB4, GLIS1, AP000997.2, IL15RA,
MIR4312, MUC12-AS1, EVA1C, EWSAT1, EIF4EBP1, TSGA10, ZC3H8, AC108751.4, SMIM10, INTS15, UBASH3A, GPR84, LOC124902324, CCNA1, TOMM40L, ENSG00000280331, TBXAS1, FOXG1, LOC101928053, SERPINA5, TRIQK, OSTC, RPS15, ENSG00000271538, ENSG00000276496,
RPL7AP66, ETV6, HSD17B2, MIR147A, AGAP3, ANXA1, AL049775.2, SUPT6H, FBXO34, AL133240.1, GLE1, ENSG00000225505, MGST3, ENSG00000254091, USP11, SERPINB2, RNU6-163P, LOC101927020, TRHDE, ALDH18A1, CRB3, LRP11, CSRP1, NCOA6, FAM3B,
ENSG00000277653, AC074327.1, STX5-DT, CATSPERB, WDR75, SLC36A1, IL1R2, FANK1-AS1, LTBP4, TMEM200A, ENSG00000233937, ENSG00000269590, PIK3CA-DT, GRB14, MFAP3, AC099684.3, PRIM1, SNORA57, TTC14, VPS37A, ENSG00000225511, EIF2S3, DRC9, TOMM5, NMRK2,
H2BC21, PAQR9, KLHL42, ENSG00000273734, MAP7D3, REEP4, CEBPA, ENSG00000257303, GSS, ENSG00000264920, FBXO17, RNA5SP437, FAM50B, RNF2, ENSG00000231398, ENSG00000244627, ZNF562, H2AZ2-DT, ADAM19-AS1, DYNLT2B, NXN, TULP1, LMAN1, DMP1-AS1, BRF1,
MYO6, RHPN1-AS1, LONP1, DBF4, TTBK1, LINC03065, ENSG00000213904, ZNF503-AS2, UBR3, AGPAT3, CCDC34, NKX2-2, ENSG00000258271, ENSG00000248101, TCAF1, MIR512-2, ENSG00000280060, AP3M2, HLA-DMA, CCT7P2, FAM53A, DENND1B, GNAI2P2, ENSG00000266904, AL162724.1,
RNU6-288P, POM121, ENSG00000259409, AL157944.1, LOC102724929, LOC100652758, ENSG00000275674, GRK2, SLC13A5, AC012442.2, ENSG00000235422, WDR44, PNPLA8, PRKG2-AS1, CDCA4, GLIPR1L1, TMEM234, CCL4, PCDHB9, AL157392.3, TYSND1, TASP1, TNC, ENSG00000258017, WDR5B-DT,
LOC124904695, F12, ACTL6B, MCTP1, MYOCD, BEND4, ENSG00000234571, RPA3, RABGAP1L-AS1, RUSF1-DT, AC007383.3, PMPCA, ARHGAP25, ENSG00000264444, ZNF771, EIF4E3, SNHG31, SLC26A11, CNPY4, C9, PIEZO1-AS1, ENSG00000267741, AMN1, LOC105372424, COMMD5,
ENSG00000232105, NOL6, ATP7B, PEX39, NPTX2, PCSK7, ENSG00000280193, MIR3188, LOC101929488, AC026202.3, RPL23, TPRKB, MED28, TASOR, ENSG00000258384, ENSG00000241975, ROGDI, AL035250.2, DRC10, AC002480.4, TESC, LARP4, RBBP9, GCH1, ENSG00000250061,
COL9A3, ANKRD1, LOC101927609, ENSG00000283147, AL161772.1, LARP4B-DT, ENSG00000249494, IL15, GABARAPL1, RNU1-32P, RASA1, FFAR2, CRYM, ZNF385B, AC016722.3, ENSG00000280904, KRT10-AS1, OR4K13, CSF2RA, ENSG00000231304, AC005072.1, VIRMA, MON1A, AC131238.1, RIIAD1,
SCML1, PTGDR2, LOC124906140, MVK, VTI1B, CAPZB, DDI2, ENSG00000250346, ACOXL, GRHL1, ZMYND11, AC138393.3, CMTM3, RAB13, WNT11, AL365434.1, OPALIN, ALCAM, ZNF568, HIST2H2BB, PHYKPL, PPP1R12C, ZMIZ1, LOC124904582, ZNF254,
DRAM1, SHOX2, HDAC10, C2-AS1, TOMM20L, HOMER1, ENSG00000240429, UPF3A, CRBN, RHBDD3, STX1A, AC018553.2, SH2D6, PDGFC, CTDP1-DT, FIBP, CATIP-AS2, TLR5, GIN1, RARA-AS1, RNA5SP324, MVD, SETD1B, SCG5, MLPH,
GPR42, LRRC8C, TMEM218, AFG1L, ENSG00000214439, AR, ZNF496, RN7SL291P, PAGR1, RPL36AP51, RPS27P28, FBL, SGTB, ENSG00000254887, LOC124904963, AC244034.2, CASS4, CFAP298-TCP10L, NCOA1, CLUL1, PHB2, ENSG00000268336, SLC18A2-AS1, SPATA32, ENSG00000265460,
LOC100420083, ENSG00000239445, GRAMD1B, ZBTB32, ENSG00000269749, RNA5SP259, NAPA, TMEM156, SDHC, ENSG00000214533, CCDC150, ZFAND3, SOAT1, ENSG00000237361, SLC4A1AP, USP15, ITGB3, AC080013.6, RNA5SP323, ENSG00000225506, KLC4, PVRIG, HS3ST4, TFAP2E-AS1, LRBA,
RNU6-97P, TBC1D8, PEBP4, SBDS, MIR378E, RNU6ATAC, ARG1, ENSG00000275084, ANXA3, ENSG00000234489, SNORA21, IGF2BP2-AS1, AL162151.1, PHYHIP, MMD, AC091563.1, C12orf43, PTER, CYP2U1, TERT, ENSG00000213212, CFAP54, RBM4B, TCP11, LOC115308161,
MRPL43, UBXN1, EXOC3L1, SLC44A1, LOXL4, AP001453.1, ANXA4, RAD51C, ENSG00000224092, AF230666.2, TRAK2, NUDCD2, B4GALT3, ARRDC5, MIR3613, WASHC2C, DNAJB5, PIK3R3, PI4K2A, RPL29, CIDEB, SMIM24, MAFA, FAAH2, RN7SL851P,
FAP, MTCO1P3, POP7, Z97198.1, SKIL, ENSG00000243280, DNAJC7, REN, AC027117.1, ENSG00000253102, SRF, ENSG00000225742, AC115102.1, SLC39A11, GNB5, SUV39H2, RINL, CCR7, SCAMP2, ENSG00000260328, SYBU, ENSG00000239600, ENSG00000224711, PNMT, SAT1-DT,
IDO2, OSTM1, RAB40B, CLIC1, GPR82, NGF-AS1, ENSG00000272980, RPL37, SMARCE1, PLA2G5, AC009878.1, MAPK6-DT, CYFIP2, KEL, AC096543.2, MYO1E, IGLV11-55, KHDC4, AL121761.1, CCDC162P, OR7E22P, FZD3, METTL18, SAP30L-AS1, AC092143.2,
PYCR2, FGFR3P6, NIT2, LINC01500, EGLN1, HTR3E, MIR4439, FAM13A, BACC1, PPP1CB, DAXX, NADK, ZNF781, SIPA1L3, AC108134.3, UNC5D, POT1, PPAT, MFF, CEACAM22P, ENSG00000279412, UGT2B7, FAF2P1, BECN1, RNU7-95P,
LOC124901355, SCGB2A2, ENSG00000249741, AC096745.2, TUBA8, CRYL1, ONECUT1, NEK11, ENSG00000238285, RNU6-1113P, RNU5E-8P, AP002892.2, ENKUR, H4C7, SPTBN4, ZNF587B, WFDC10B, ENSG00000261071, FUT5, TREML4, MYG1, LINC02481, SNF8, DIPK2A, ZSWIM3,
ENSG00000272502, DZANK1, ANO8, CNBD2, MMP17, AC074032.1, ZXDA, NPAS2, TFDP2, EHF, CD164, RRP1B, ENSG00000203395, NDRG3, SLC22A16, SOD3, RN7SL743P, FNIP1, MIR6736, SNORD71, MRPL11, ZNF782, RPS6KA2, TRBV12-2, ATP8A2,
ENSG00000276975, ENSG00000250891, ODAD3, SNORA37, SIGLECL1, LINC02538, HSD17B14, TOB1-AS1, VRTN, ZFYVE19, SLC25A51P2, ENSG00000261424, AC007036.3, ENSG00000182057, UCN2, ENSG00000234647, GDAP1, AL590666.1, ENSG00000217862, SIGLEC16, AC125494.3, PDGFRA, MTHFSD, ENSG00000262691, ZNF775,
ANKRD33, LINC02226, UQCRQ, RNU6-1155P, NMUR2, ANKRD46, HPS6, CCDC12, RNF14, MT-TS2, CMYA5, CRELD2, MRE11, RPN1, H3C8, AC098868.1, ENSG00000283332, RPL21P2, IER5L, NPM2, HOXC13-AS, PUDP, ENSG00000235746, ZNF48, CCDC188,
WASF2, ENSG00000215124, DAPK1, HLA-DRB6, TTC21A, AL391834.2, TESK2, SURF4, JRKL, HDDC3, RTKN, FGF16, BBIP1, TWIST2, RAP2CP1, PPP1R15A, RNU6-1216P, EVPLL, USH1G, MIR759, ENSG00000279161, C15orf61, HSBP1L1, AC018761.2, NT5DC2,
AC122688.2, CHRNA3, IL12RB2, AQP8, EPHB2, CNOT10, FBN3, MT-ATP8, CISD2, AC004233.2, BAG3, SCLY, ITGA9-AS1, GABRA4, SGF29, MED4, ASTILCS, MGC16275, C3AR1, ENSG00000215158, HCK, SYNPO2L, AC010271.2, ADH5P3, AC087222.1,
ENSG00000272021, ENSG00000253382, MAPK15, U91324.1, C1orf220, SLC22A15, ENSG00000253261, AC090241.3, AP001025.1, ENSG00000258446, AC083880.1, SMIM14, ENSG00000257157, GTF3C1, NEUROG2, ZNF709, MTMR2, ENSG00000280381, ENSG00000255139, MAP3K2-DT, METTL26, FNBP4, ERICH6-AS1, SOCS5P1, SPTBN5,
ERCC8, ERCC6L, NAPRT, LINC01144, BBS4, ZNF200, SNORD95, RNU6-951P, ZNF229, CPSF4L, IMPDH1, ENSG00000272104, TMEM235, ENSG00000213608, SLC19A2, HSD11B1L, SCARB1, MAFB, SCAMP5, CSNK2B, ENSG00000232445, ORMDL1P1, AC108449.2, ANKFY1, STUB1-DT,
WIF1, PCDHGA10, ENSG00000256385, POM121C, ENSG00000268870, DPM1, ENSG00000201882, FGF5, ENSG00000279766, LOC100418768, ST3GAL5, AC010907.2, SLC50A1, RPH3AL-AS1, FAM86KP, SNORA47, ODF2L, MMP7, SENP3, NEXN-AS1, BBC3, C1orf122, RPL22, RNU6-728P, ENSG00000230931,
AC096586.2, HBG2, DENND6B, LOC100422020, EIF3J-DT, GAS7, ENSG00000254979, ABALON, BABAM1, AC011481.1, KLRC3, ENSG00000213590, GLT8D1, AC027031.2, GALE, ENSG00000178636, USF2, FOXM1, TMUB2, ELAPOR2, DANCR, RAB11A, SLC12A2-DT, CHAC1, ENSG00000266048,
LINC03013, B3GALNT1, ENSG00000257800, ZBBX, GASK1B, NFIA-AS1, AL157392.5, ECE2, ATP23, AXIN1, SENP5, ENSG00000257802, AC092336.1, SLC25A25, COXFA4, CYP39A1, ENSG00000279883, GTF2H1, WHSC1L2P, IGHV7-81, TMCC1, LCK, ZNF91, AFG2A, TBC1D2B,
AL390195.1, TEPSIN, AHI1, MIR378H, PDE3A, PGM5, RPL38, SPTSSA, DIAPH1-AS1, ENSG00000283440, SIX2, ENSG00000279695, P4HA3, PHF14, RPL23AP61, ENSG00000232342, PEX16, LENG9, EEA1, ENSG00000241473, PRKD1, RNF39, MVB12A, RNU6-582P, LINC01176,
ENSG00000225591, RPL36AP27, SH3BP1, PSMB7, ZNFX1, DRAM2, AC053503.5, RPL17P50, DDX51, RASSF3-AS1, ENSG00000254502, PABPN1, WBP2NL, HDGFL3, PPP1R35-AS1, TEX41, PIN1-DT, CHRM1-AS1, LINC00283, ELMO1, LYPLA1, MRC2, RNU6-151P, ADGRG5, NBEA,
AJAP1, AC064801.1, RNU6-784P, TRMT2A, ENSG00000223498, MRPS2, AC079447.1, HADH, SCARNA17, AC011396.3, SDHAP4, GALNT14, ENSG00000260031, TOMM22P2, ZNF121, SCARNA16, ENOPH1, RNASEH1-DT, AC005828.4, TEX26-AS2, DIP2C, ITPR2, GSEC, ENSG00000269546, DUSP5,
MORN1, CCDC18, SLC27A5, KDSR-DT, NOP53, ZFP69B, ENSG00000238290, MAK16, ENSG00000253887, ENSG00000230003, ENSG00000253921, C5orf46, PDXDC2P, ENSG00000266997, RNU6-168P, PROX1-AS1, CLTB, OCIAD2, AC012507.3, C3orf18, OR4K6P, ENSG00000279742, GPR34, CPLANE1, SKAP2,
MIR3929, PAOX, MTHFD1, DNAJC14, AL356481.2, MGMT, ENSG00000238164, TUBGCP6, CALM3, TRNAU1AP, SLC20A2, ZBED3, AC092138.1, COL7A1, DNASE1L3, SLF2, SOCS1, ENSG00000244471, CRYGD, ENSG00000220204, ENSG00000241754, C6, AL133499.1, KRTAP4-5, MRPS35,
ERCC5, WASL-DT, ARHGAP21, PPP3CC, ENSG00000283201, AC036222.1, ENSG00000249955, AL645465.1, MAST2, AC007655.1, CCDC186, MIR3681, FCRL6, ENSG00000263212, ENSG00000253966, NME1-NME2, H3P11, PTP4A1, NDUFAF2, WTAP, E2F8, ENSG00000259130, MIR4425, IQCF3, AC013394.1,
ENSG00000233098, XXYLT1, TTC17, PTPRG, ENSG00000280277, CD86, IGF1R, TPX2, CELA2A, LILRP2, GUCD1, SSBP3P5, ACTRT1, RASSF3, LINC00506, BCAT1, PIGT, SDK1, ENSG00000213386, LOC124901037, MIR6515, LOC100419318, POLR1E, PRKCZ-DT, HSD17B1-AS1,
ID2, NOMO3, PEMT, MIR6853, RNF122, ECM1, AL133410.1, ZEB1, RNU6-511P, TESMIN, SOX5-AS1, RAD51-AS1, RTN1, PYROXD1, GRIN1, LINC02401, AC104393.1, TMEM30CP, FUT6, QSOX1, AL121583.1, P2RX1, MIOS, SNORA71E, MT-TL2,
AP000757.2, ZNF506, AZI2, CPOX, PBX1, HCCAT5, EFHD1, ENSG00000235910, ERP27, AKR7A3, DTNA, TXN2, LEFTY3P, ENSG00000260123, MAPRE3, ENSG00000272827, ZNF696, KCNN2, GABBR1, ADRM1, ENSG00000237646, TRIM47, ENSG00000272525, LINC01134, AC007347.1,
ABI2, USP1, MIR4771-1, RAB7B, SMARCAL1, TTC3, SRFBP1, PTPN20, BICRAL, AL050320.1, MAFK, HS6ST3, ABCA9, ZNF554, MAP3K20-AS1, REV1, AC090630.1, ENSG00000249771, AL449423.1, KCNC3, PNPLA2, MIR3681HG, EIF5A2, TAS1R3, LOC105371401,
SLC23A2, RFX5-AS1, TRBV10-1, LOC100652967, KIF2A, SPTY2D1, TJP2, PRPF8, EMC6, AP003392.4, SDR9C7, HIF1A, AC073569.3, ENSG00000258082, PSPC1P2, LRCH1, ZBTB6, ZNF79, ENSG00000232768, PRRT4, CDPF1, TMEM92-AS1, RRP7A, MC1R, EEF2,
AGK, MIR7849, DMBX1, ENSG00000268975, ARL2-SNX15, ENSG00000264404, EP400, ENSG00000255519, AL445490.1, SLC19A3, AP003465.2, TAGLN2, SMAD5, AC024337.2, CDK5P1, LOC124905134, PCDHGA11, AC127521.1, ENSG00000256948, PMFBP1, ENSG00000236867, AL117379.1, IRGM, DOP1A, ZNF407-AS1,
LIMK1, SBNO1-AS1, ENSG00000260170, PSMC3P1, ENSG00000168852, ENSG00000263887, ANKH, CTRL, MPZL2, AGBL3, HEIH, LHX2, SLC45A4, PALM2AKAP2, SH2B1, MT-TN, RAB3GAP2, CD59, STX8, KCNN4, GCFC2, ENSG00000235674, GLOD4, EVI5, AC026458.2,
SPHAR, CXCL8, ENSG00000229400, MRPL53, IGSF9, FOXD1, MPZ, ARPC1A, ENSG00000175170, ENSG00000224579, ENSG00000237193, ZDHHC19, MIR4330, LILRA4, LINC00680, AL160408.5, CAB39, BFAR, ENSG00000271483, SRSF3, ENSG00000273046, TBCC, NR1D2, ADSS1, ENSG00000234699
